Organism: Homo sapiens
Source: Harmonizome dataset ENCODE Transcription Factor Binding Site Profiles (part 2 of 3)
Set type: transcription factor binding site profile
Association: gene-transcription factor binding site profile associations by binding of transcription factor near transcription start site of gene in cell line
Measurement: transcription factor DNA-binding by ChIP-seq

Genes, continued:
HADHA, HADHB, HAGH, HAO2, HAPLN1, HAPLN2, HAPLN3, HAPSTR1, HAR1A, HARBI1, HAS2, HAS3, HASPIN, HAUS3, HAUS5, HAUS6, HAUS7, HAX1, HBEGF, HBP1, HBQ1, HCG11, HCG25, HCN1, HCN2,
HCN3, HCRT, HCRTR1, HDAC1, HDAC10, HDAC3, HDAC5, HDAC7, HDDC3, HDHD5, HDLBP, HEATR3, HEATR5A, HEATR6, HEBP1, HEBP2, HECTD1, HECTD2, HECW2, HEG1, HELZ, HELZ2, HEPACAM, HEPACAM2, HERC5,
HERC6, HERPUD1, HES1, HES3, HES4, HES5, HES6, HEXD, HEXIM1, HEXIM2, HEY1, HEYL, HGFAC, HGSNAT, HHEX, HIBADH, HIBCH, HIC1, HIF1A, HIF1AN, HIF3A, HIGD1C, HINT1, HINT2, HINT3,
HIP1R, HIPK1, HIPK2, HIPK3, HLA-DRB6, HLA-E, HLA-L, HLCS, HM13, HMCN1, HMG20A, HMGA1, HMGB3P1, HMGCR, HMGN2, HMGXB3, HMGXB4, HMOX1, HMOX2, HMSD, HMX2, HNF1A-AS1, HNF1B, HNRNPA0, HNRNPA3,
HNRNPDL, HNRNPH1, HNRNPH3, HNRNPLL, HNRNPUL1, HOMER3, HOOK2, HOOK3, HOXA10, HOXA10-HOXA9, HOXA4, HOXA5, HOXB5, HOXB8, HOXC10, HOXC12, HPCA, HPCAL1, HPD, HPDL, HPF1, HPGDS, HPS6, HPX, HR,
HRAS, HRK, HROB, HS1BP3, HS3ST1, HS3ST2, HS3ST3B1, HS3ST5, HS6ST1, HSBP1L1, HSCB, HSD11B2, HSD17B10, HSD17B11, HSD17B14, HSD17B6, HSD17B7, HSD3B7, HSD52, HSDL1, HSF2, HSP90AB1, HSPA2, HSPA4L, HSPB7,
HSPB9, HSPH1, HTR1A, HTR1E, HTR3B, HTR7, HTR7P1, HTRA4, HTT, HTT-AS, HUNK, HYAL2, HYAL3, HYCC1, HYCC2, HYOU1, IAH1, IARS1, IBA57, ICA1L, ICAM1, ICAM3, ICOSLG, IDE, IDH1,
IDH3G, IDS, IDUA, IER2, IER3, IER5L, IFFO1, IFFO2, IFI35, IFI6, IFIH1, IFITM2, IFITM5, IFNAR2, IFNG, IFNW1, IFT172, IFT22, IFT25, IFT38, IFT46, IFT81, IGBP1, IGDCC4, IGF1R,
IGF2, IGF2-AS, IGF2BP1, IGF2BP2, IGFBP3, IGFBP4, IGFBP5, IGFBP6, IGFLR1, IGSF11, IGSF22, IGSF9, IHH, IKBIP, IKBKE, IKZF2, IKZF3, IL11RA, IL12A, IL12B, IL15RA, IL17D, IL17RB, IL17RC, IL17REL,
IL19, IL1R2, IL1RAP, IL1RAPL2, IL20, IL27, IL27RA, IL2RB, IL36B, IL36R, IL40, IL6, IL6R, IL7, IL9, ILDR2, ILF2, ILK, IMMP2L, IMP3, IMP4, INAVA, INCENP, INE1, INF2,
ING1, ING2, ING5, INHA, INHBB, INHBE, INIP, INKA1, INKA2, INO80, INO80B, INO80B-WBP1, INO80D, INPP1, INPP4A, INPP4B, INPP5A, INPP5D, INPP5E, INPP5F, INPP5K, INS, INS-IGF2, INSL6, INSM1,
INSM2, INSR, INSRR, INSYN2B, INTS1, INTS14, INTS15, INTS3, INTS7, INTS8, IPO13, IPO7, IPO9, IQCC, IQCN, IQGAP2, IRAG1-AS1, IRAK1, IRAK1BP1, IRAK2, IRAK4, IREB2, IRF1, IRF2BP1, IRF2BPL,
IRF3, IRF8, IRF9, IRGM, IRGQ, IRS1, IRS4, IRX3, IRX6, ISCA2, ISCU, ISG20, ISG20L2, ISLR2, ISOC1, ISOC2, IST1, ISY1, ISY1-RAB43, ITFG1, ITFG2, ITGA1, ITGA10, ITGA2, ITGA3,
ITGA4, ITGA6, ITGA8, ITGA9, ITGAE, ITGB3, ITGB4, ITGBL1, ITIH5, ITLN1, ITLN2, ITM2B, ITM2C, ITPK1, ITPKA, ITPR2, ITPRID2, ITPRIPL2, IVNS1ABP, IWS1, IZUMO4, JADE1, JADE2, JADE3, JAG1,
JAG2, JAGN1, JAK1, JAK2, JAM2, JARID2, JKAMP, JMJD1C, JMJD6, JMJD8, JMY, JRK, JUN, JUND, JUP, KAAG1, KANK1, KANK2, KANK4, KAT2B, KAT5, KAT6B, KAT8, KATNA1, KATNB1,
KATNBL1, KAZALD1, KBTBD13, KBTBD2, KBTBD3, KCNA2, KCNA7, KCNB1, KCNC1, KCNC3, KCND1, KCND2, KCND3, KCNE1, KCNF1, KCNG3, KCNH1, KCNH4, KCNIP2, KCNIP4, KCNJ11, KCNJ18, KCNJ2, KCNJ3, KCNJ5-AS1,
KCNJ6, KCNJ8, KCNK12, KCNK13, KCNK15, KCNK5, KCNK9, KCNN2, KCNN4, KCNQ1DN, KCNQ1OT1, KCNQ3, KCNQ4, KCNS1, KCNS2, KCNS3, KCNT1, KCNV1, KCTD11, KCTD12, KCTD15, KCTD17, KCTD18, KCTD19, KCTD2,
KCTD20, KCTD6, KCTD8, KDELR1, KDELR3, KDF1, KDM1A, KDM1B, KDM2A, KDM3B, KDM5C, KDM6A, KDM6B, KDM7A, KEL, KHDRBS3, KHK, KHNYN, KHSRP, KIAA0040, KIAA0232, KIAA0513, KIAA1143, KIAA1191, KIAA1328,
KIAA1549, KIAA1549L, KIAA1671, KIF13A, KIF14, KIF15, KIF16B, KIF18B, KIF1B, KIF20A, KIF20B, KIF21A, KIF21B, KIF22, KIF26A, KIF26B, KIF27, KIF3C, KIF5A, KIF9, KIFAP3, KIFBP, KIFC2, KIFC3, KIRREL1,
KIRREL3-AS3, KISS1R, KIT, KITLG, KIZ, KL, KLC2, KLC3, KLF1, KLF14, KLF16, KLF5, KLF7, KLHDC10, KLHDC2, KLHDC8B, KLHDC9, KLHL12, KLHL13, KLHL15, KLHL18, KLHL2, KLHL21, KLHL22, KLHL23,
KLHL27, KLHL3, KLHL30, KLHL35, KLHL8, KLHL9, KLK10, KLLN, KLRC4, KLRC4-KLRK1, KMO, KMT2D, KMT2E, KMT5B, KMT5C, KPNA3, KPNA6, KPTN, KRABD3, KRABD5, KRI1, KRT15, KRT17, KRT18, KRT19,
KRT8, KRT82, KRT8P41, KRTAP5-10, KRTAP5-5, KRTAP7-1, KRTCAP2, KY, L2HGDH, L3HYPDH, L3MBTL1, LACTB, LACTB2, LAD1, LAMA3, LAMA5, LAMB2, LAMC1, LAMC3, LAMTOR1, LAMTOR2, LANCL2, LAPTM4A, LAPTM5, LARP1B,
LARP6, LARP7, LASP1, LATS2, LBX2, LCAT, LCE1F, LCE3A, LCN10, LCN2, LCN8, LCOR, LCORL, LCTL, LDAF1, LDB1, LDHC, LDLRAD4, LEMD1, LENEP, LENG1, LENG9, LEO1, LETM1, LETM2,
LETMD1, LGALS17A, LGALS9, LGI1, LGI4, LGR6, LHB, LHFPL2, LHFPL5, LHFPL7, LHX4, LIAT1, LIF, LIG3, LIG4, LIMCH1, LIMD1, LIME1, LIMK2, LIMS1, LIN28B, LIN54, LIN7B, LINC00160, LINC00207,
LINC00226, LINC00229, LINC00240, LINC00242, LINC00254, LINC00272, LINC00273, LINC00324, LINC00339, LINC00466, LINC00475, LINC00482, LINC00486, LINC00487, LINC00518, LINC00574, LINC00612, LINC00652, LINC01011, LINC01465, LINC01550, LINC01551, LINC01588, LINC01600, LINC01621,
LINC01963, LINC02210, LINC02389, LINC02716, LINC02870, LINC02875, LINC02908, LINC03040, LINGO1, LIPT1, LITAF, LIX1, LKAAEAR1, LLGL2, LMBR1, LMBR1L, LMBRD1, LMF1, LMNB1, LMO1, LMOD1, LMOD3, LMTK2, LMX1B, LNPEP,
LOC100128076, LOC100128164, LOC100128239, LOC100128531, LOC100128993, LOC100130093, LOC100130417, LOC100130950, LOC100130987, LOC100131655, LOC100132111, LOC100132352, LOC100132356, LOC100133286, LOC100190940, LOC100268168, LOC100270804, LOC100287042, LOC100288069, LOC100288181, LOC100288748, LOC100289656, LOC100294362, LOC100499194, LOC100505478,
LOC100505549, LOC100505622, LOC100505658, LOC100505666, LOC100505918, LOC100505978, LOC100506023, LOC100506368, LOC100506474, LOC100506746, LOC100507140, LOC100507194, LOC100507373, LOC100507501, LOC100507577, LOC100507600, LOC100630918, LOC100652770, LOC113230, LOC115110, LOC145783, LOC148413, LOC150776, LOC150935, LOC153684,
LOC154449, LOC154761, LOC200772, LOC253044, LOC256880, LOC283194, LOC283299, LOC283335, LOC283731, LOC284009, LOC284080, LOC284294, LOC284632, LOC284837, LOC284950, LOC285626, LOC285847, LOC286190, LOC339593, LOC344967, LOC389247, LOC389765, LOC391322, LOC439994, LOC440028,
LOC440117, LOC440600, LOC440700, LOC63930, LOC642236, LOC642852, LOC643542, LOC644145, LOC644838, LOC645513, LOC646938, LOC648691, LOC648987, LOC652276, LOC653486, LOC727710, LOC727896, LOC728084, LOC728743, LOC728752, LOC729609, LOC729966, LOC729970, LOC730101, LOC730102,
LOC730668, LOC81691, LOC90784, LOC91450, LOC93622, LOH12CR2, LONP1, LOX, LOXHD1, LOXL1, LPA, LPAR1, LPAR2, LPCAT3, LPCAT4, LPGAT1, LPIN1, LPIN3, LPP, LPP-AS2, LPXN, LRATD1, LRATD2, LRCH1, LRFN2,
LRIF1, LRIG1, LRIG2, LRP1, LRP10, LRP11, LRP2, LRP4, LRP5, LRP5L, LRP8, LRRC1, LRRC10B, LRRC15, LRRC2, LRRC20, LRRC3, LRRC34, LRRC36, LRRC37A3, LRRC38, LRRC3C, LRRC41, LRRC42, LRRC46,
LRRC4C, LRRC58, LRRC59, LRRC61, LRRC71, LRRC75A, LRRC8B, LRRC8C, LRRC8C-DT, LRRFIP1, LRRFIP2, LRRK1, LRRN3, LRRTM3, LRRTM4, LRWD1, LSG1, LSM11, LSM14B, LSM4, LSMEM1, LSR, LSS, LTB4R2, LTBP1,
LTBP2, LTBR, LUC7L2, LURAP1L, LXN, LY6K, LYL1, LYN, LYPD1, LYPD6B, LYRM9, LYSET, LYSMD3, LYST, LZIC, LZTR1, LZTS2, LZTS3, M6PR, MAB21L4, MACF1, MACROD1, MACROH2A2, MAD2L1, MAD2L2,
MADCAM1, MADD, MAF, MAF1, MAFA, MAFB, MAFF, MAFG, MAFG-AS1, MAGEA8, MAGEB2, MAGEH1, MAGEL2, MAGI1, MAGIX, MAIP1, MALAT1, MALL, MALT1, MAML2, MAML3, MAMSTR, MAN1A1, MAN1C1, MAN2A1,
MAN2A2, MAN2B2, MAN2C1, MANEAL, MANSC1, MAOA, MAP1LC3B, MAP1LC3C, MAP2, MAP2K1, MAP2K7, MAP3K10, MAP3K13, MAP3K14, MAP3K15, MAP3K20, MAP3K3, MAP3K4, MAP3K5, MAP3K6, MAP4K2, MAP4K4, MAP4K5, MAP6, MAP7,
MAPK1, MAPK11, MAPK13, MAPK14, MAPK1IP1L, MAPK3, MAPK8IP3, MAPK9, MAPKAPK3, MAPKBP1, MAPT, MARCHF2, MARCHF3, MARCHF5, MARCHF7, MARCHF8, MARCHF9, MARCKS, MARCKSL1, MARF1, MARK1, MARK2, MARK2P9, MARS1, MARVELD2,
MARVELD3, MAST1, MAST3, MASTL, MAT1A, MAT2A, MAT2B, MATCAP1, MATN1, MATN2, MATN4, MAVS, MAX, MAZ, MB, MB21D2, MBD1, MBD2, MBD3, MBD5, MBD6, MBLAC2, MBOAT1, MBOAT4, MBOAT7,
MBP, MBTPS1, MBTPS2, MC1R, MC3R, MC5R, MCEMP1, MCF2L, MCF2L-AS1, MCFD2, MCHR1, MCIDAS, MCM10, MCM3AP, MCM3AP-AS1, MCTP1, MCUR1, MDC1, MDGA1, MDH2, MDM2, MDP1, MEAF6, MEAK7, MECOM,
MED11, MED12L, MED13, MED13L, MED14, MED17, MED20, MED23, MED4, MEF2D, MEGF10, MEGF11, MEGF8, MELTF, MELTF-AS1, MERTK, MESP1, MESP2, MEST, MET, METAP1, METRN, METTL17, METTL21A, METTL23,
METTL25, METTL25B, METTL2A, METTL2B, METTL5, METTL8, METTL9, MEX3B, MEX3C, MFAP3L, MFF, MFHAS1, MFN2, MFSD6, MFSD8, MGA, MGARP, MGAT4A, MGAT4B, MGAT5B, MGC12916, MGC16025, MGC72080, MGRN1, MICAL1,
MICAL2, MICAL3, MICALL1, MICU3, MID1IP1, MIDN, MIEN1, MIER3, MIF, MIF4GD, MIGA2, MIMS1, MIMT1, MINAR1, MINDY1, MINDY2, MINPP1, MIOX, MIPEP, MIPOL1, MIR1-1HG, MIR100HG, MIR101-1, MIR101-2, MIR1180,
MIR1181, MIR122, MIR1224, MIR1226, MIR1238, MIR124-3, MIR1243, MIR1245A, MIR1245B, MIR1247, MIR1252, MIR125B1, MIR126, MIR1260B, MIR127, MIR129-1, MIR1306, MIR130A, MIR1322, MIR1323, MIR133A2, MIR134, MIR135B, MIR136, MIR138-1,
MIR141, MIR142, MIR143, MIR145, MIR1470, MIR148A, MIR148B, MIR152, MIR153-1, MIR1538, MIR17, MIR17HG, MIR181C, MIR184, MIR18A, MIR1908, MIR191, MIR1915, MIR1915HG, MIR193A, MIR197, MIR19A, MIR200C, MIR202, MIR21,
MIR210, MIR22, MIR2277, MIR24-1, MIR25, MIR26A1, MIR2861, MIR29A, MIR3074, MIR3124, MIR3128, MIR3130-1, MIR3130-2, MIR3131, MIR3148, MIR3155A, MIR3155B, MIR3158-1, MIR3158-2, MIR3176, MIR3185, MIR3188, MIR3189, MIR3190, MIR3191,
MIR3196, MIR3197, MIR3199-1, MIR3199-2, MIR3200, MIR320B1, MIR323B, MIR330, MIR33B, MIR345, MIR3591, MIR3609, MIR3610, MIR3613, MIR3614, MIR3615, MIR3618, MIR3648-1, MIR3651, MIR3654, MIR3659, MIR365A, MIR3663, MIR3678, MIR3684,
MIR3687-1, MIR369, MIR375, MIR382, MIR3909, MIR3911, MIR3913-1, MIR3913-2, MIR3925, MIR3935, MIR3939, MIR3940, MIR3960, MIR3976, MIR409, MIR410, MIR412, MIR425, MIR4253, MIR4254, MIR4274, MIR4281, MIR4290, MIR4291, MIR4304,
MIR4309, MIR432, MIR4322, MIR4323, MIR4324, MIR4420, MIR4434, MIR4436A, MIR4439, MIR4440, MIR4443, MIR4467, MIR4469, MIR4488, MIR449A, MIR449B, MIR449C, MIR4500HG, MIR4505, MIR4513, MIR4514, MIR4519, MIR4521, MIR4531, MIR4536-1,
MIR4638, MIR4645, MIR4647, MIR4649, MIR4652, MIR4655, MIR4658, MIR4664, MIR4666A, MIR4672, MIR4677, MIR4678, MIR4683, MIR4686, MIR4687, MIR4690, MIR4695, MIR4709, MIR4712, MIR4718, MIR4724, MIR4729, MIR4733, MIR4734, MIR4738,
MIR4739, MIR4740, MIR4743, MIR4754, MIR4757, MIR4761, MIR4782, MIR4784, MIR4785, MIR4787, MIR4801, MIR484, MIR485, MIR499A, MIR499B, MIR518C, MIR520C, MIR526A1, MIR541, MIR548W, MIR564, MIR567, MIR578, MIR589, MIR601,
MIR614, MIR615, MIR630, MIR638, MIR646HG, MIR663A, MIR663B, MIR668, MIR708, MIR718, MIR759, MIR760, MIR762, MIR769, MIR770, MIR9-1, MIR9-2HG, MIR92B, MIR93, MIR937, MIRLET7I, MIS18BP1, MISO1, MITD1, MIX23,
MIXL1, MKNK2, MKS1, MLEC, MLF2, MLKL, MLLT1, MLLT10, MLLT10P1, MLLT11, MLLT6, MLNR, MLST8, MLX, MMAA, MMACHC, MMEL1, MMP10, MMP11, MMP14, MMP15, MMP16, MMP17, MMP2, MND1,
MNMIP1, MOAP1, MOB3A, MOB3B, MOCOS, MOGS, MON1A, MORC2-AS1, MORC4, MORF4L1, MORF4L2, MORN3, MORN5, MOSPD3, MOV10, MPC1, MPG, MPLKIP, MPND, MPP2, MPPED2, MPV17, MPV17L2, MPZL1, MPZL2,
MRAS, MREG, MRGPRF, MRGPRG, MRGPRG-AS1, MRGPRX4, MRM1, MRM3, MROH8, MRPL10, MRPL11, MRPL12, MRPL14, MRPL16, MRPL17, MRPL20, MRPL23, MRPL30, MRPL34, MRPL38, MRPL39, MRPL4, MRPL41, MRPL42, MRPL42P5,
MRPL43, MRPL46, MRPL53, MRPL54, MRPL55, MRPL58, MRPS11, MRPS12, MRPS16, MRPS2, MRPS27, MRPS28, MRPS30, MRPS31, MRPS33, MRPS34, MRPS6, MRPS7, MRRF, MS4A15, MS4A6E, MS4A8, MSANTD3, MSH3, MSI1,
MSL1, MSL3, MSRB1, MST1, MST1P2, MT1DP, MT1G, MT1H, MT1IP, MTARC1, MTCH2, MTDH, MTERF1, MTERF2, MTF1, MTF2, MTFP1, MTFR1, MTFR1L, MTG1, MTHFD1L, MTHFD2, MTHFS, MTIF2, MTMR3,
MTMR4, MTMR6, MTMR9, MTMR9LP, MTNAP1, MTNR1A, MTOR, MTRES1, MTRF1L, MTSS1, MTX1, MUC1, MUC5B, MUCL1, MUCL3, MUS81, MVB12A, MVB12B, MVD, MVP, MX2, MXD1, MXD3, MXI1, MYADM,
MYBBP1A, MYBL1, MYC, MYCBP2, MYCL, MYCN, MYCNOS, MYEOV, MYG1, MYH10, MYH14, MYH16, MYH7B, MYL12A, MYL6, MYL6B, MYL9, MYLIP, MYLK-AS1, MYLK4, MYO15B, MYO18A, MYO19, MYO1B, MYO1D,
MYO1F, MYO1H, MYO3A, MYO5A, MYO5B, MYO7A, MYOCD, MYOD1, MYOF, MYOG, MYOM3, MYORG, MYPOP, MYRF, MYRIP, MYSM1, MZF1, MZT2A, MZT2B, N4BP1, N4BP2, N4BP2L2, NAA20, NAA38, NAA40,
NAA50, NAA80, NAAA, NAALADL1, NABP2, NADK, NADK2, NADSYN1, NAE1, NAGA, NALF1, NALF2, NANOS1, NANOS2, NANP, NANS, NAP1L1, NAPA, NAPB, NASP, NAXD, NBL1, NBN, NBPF10, NBPF7P,
NBR1, NCALD, NCAM2, NCAPG2, NCBP2, NCBP3, NCCRP1, NCEH1, NCK2, NCKAP1, NCKIPSD, NCMAP, NCOA2, NCOA3, NCOA4, NCOA5, NCOA6, NCOA7, NCOR1, NCOR2, NCR2, NCS1, NDC1, NDE1, NDFIP1,
NDRG3, NDRG4, NDST2, NDST3, NDUFA6, NDUFA7, NDUFA8, NDUFAB1, NDUFAF3, NDUFAF4, NDUFAF6, NDUFB10, NDUFB11, NDUFB3, NDUFB6, NDUFB7, NDUFB9, NDUFS2, NDUFS7, NDUFV1, NECAB2, NECAB3, NECAP2, NECTIN1, NECTIN2,
NEDD4, NEDD4L, NEFH, NEGR1, NEK1, NEK4, NEK5, NEK7, NEK8, NELFA, NELFB, NEMF, NEO1, NES, NETO2, NEU1, NEU2, NEURL1B, NEURL2, NEURL3, NEUROG1, NEXMIF, NEXN, NFASC, NFAT5,
NFATC1, NFATC2, NFATC3, NFATC4, NFE2L2, NFE2L3, NFIB, NFIX, NFKB1, NFKB2, NFKBIA, NFKBIE, NFKBIL1, NFRKB, NFS1, NFU1, NFYA, NGDN, NGFR, NHEJ1, NHERF1, NHERF2, NHLRC1, NHS, NHSL1-AS1,
NHSL2, NHSL3, NIBAN2, NICOL1, NID1, NIFK, NIP7, NIPAL1, NIPAL2, NIPAL3, NIPBL, NIPSNAP2, NIPSNAP3B, NKAIN2, NKAIN3, NKAP, NKD1, NKD2, NKIRAS2, NKTR, NKX1-2, NKX2-1, NLE1, NLRP8, NLRX1,
NMB, NME1, NME1-NME2, NME2, NME3, NME4, NME9, NMI, NMNAT1, NMNAT3, NMRAL1, NMT2, NMU, NMUR1, NNAT, NOA1, NOAZFP, NOB1, NOC3L, NOD1, NOG, NOL11, NOL3, NOL4, NOL4L,
NOL7, NOL9, NOM1, NOMO1, NOMO3, NOP10, NOP14, NOP53, NOPCHAP1, NOSIP, NOTUM, NOXA1, NPAP1, NPAS2, NPAT, NPBWR1, NPC1, NPC1L1, NPC2, NPDC1, NPFF, NPFFR1, NPHS1, NPNT, NPPA-AS1,
NPPB, NPPC, NPR1, NPR2, NPR3, NPRL2, NPTX1, NPTXR, NPY1R, NPY2R, NPY6RP, NQO2, NR0B1, NR1H3, NR2C1, NR2C2AP, NR2F1, NR2F2, NR4A1, NR4A3, NR6A1, NRARP, NRBF2, NRBP1, NRF1,
NRG1, NRG2, NRGN, NRN1, NRN1L, NRP1, NRTN, NRXN2, NSA2, NSFL1C, NSG1, NSG2, NSMCE2, NSMCE4A, NSUN4, NT5C, NT5C1A, NT5DC1, NT5DC2, NT5DC3, NTAN1, NTAQ1, NTF4, NTHL1, NTMT1,
NTN4, NTN5, NTRK1, NTRK2, NTRK3, NTS, NTSR1, NTSR2, NUAK1, NUAK2, NUCB1, NUDCD3, NUDT15, NUDT17, NUDT18, NUDT19, NUDT22, NUDT3, NUDT7, NUDT8, NUDT9, NUGGC, NUP153, NUP205, NUP210,
NUP210P1, NUP43, NUPR1, NUS1, NUSAP1, NWD1, NWD2, NXN, NXPH1, NXPH3, NXPH4, NYAP1, OAF, OARD1, OAS2, OAT, OBP2B, OBSL1, OC90, OCA2, OCRL, OCSTAMP, ODAD1, ODAD3, ODAD4,
ODAPH, ODC1, ODF2, ODR4, OGFOD3, OGFRL1, OIP5, OLFML2A, OLFML2B, OLFML3, OMA1, OMP, ONECUT2, OPA1, OPN5, OPTN, OR11G2, OR11H6, OR1E1, OR2A14, OR2A25, OR2AE1, OR2B11, OR2L13, OR2T1,
OR3A4P, OR4K2, OR4N2, OR4N5, OR4S1, OR51I1, OR7E91P, ORAI1, ORAI3, ORC1, ORC2, ORC4, ORC6, OS9, OSBPL10, OSBPL3, OSBPL6, OSBPL7, OSBPL8, OSGEPL1, OSGIN1, OSR1, OTOP2, OTOR, OTUD3,
OTUD4, OTULIN, OVCA2, OXLD1, OXR1, OXT, OXTR, P2RX4, P2RY11, P2RY13, P2RY2, P2RY8, P3H1, P3H2, P3H3, P3H4, P4HA1, P4HA2, P4HA3, P4HTM, PABIR1, PABPC1, PABPC1L, PABPC4, PACS1,
PACSIN3, PADI6, PAFAH1B1, PAFAH1B2, PAFAH2, PAG1, PAGR1, PAIP1, PAIP2, PAK1, PAK6, PAK6-AS1, PALM, PALM2AKAP2, PALM3, PAN2, PANK2, PAPOLA, PAPPA, PAQR4, PAQR6, PAQR8, PAQR9, PARD3, PARD6G,
PARK7, PARL, PARM1, PARP1, PARP10, PARP14, PARP16, PARP3, PARVA, PASK, PATZ1, PAWR, PAX1, PAX2, PAX5, PAX9, PAXBP1, PBLD, PBXIP1, PCBD2, PCBP2, PCBP3, PCCB, PCDH1, PCDH12,
PCDH15, PCDHA1, PCDHA10, PCDHA11, PCDHA12, PCDHA13, PCDHA2, PCDHA3, PCDHA4, PCDHA5, PCDHA6, PCDHA7, PCDHA8, PCDHA9, PCDHB10, PCDHB11, PCDHB12, PCDHB13, PCDHB14, PCDHB15, PCDHB16, PCDHB17P, PCDHB18P, PCDHB2, PCDHB3,
PCDHB4, PCDHB5, PCDHB6, PCDHB7, PCDHB8, PCDHB9, PCDHGA1, PCDHGA10, PCDHGA11, PCDHGA12, PCDHGA2, PCDHGA3, PCDHGA4, PCDHGA6, PCDHGA8, PCDHGA9, PCDHGB1, PCDHGB2, PCDHGB4, PCDHGB5, PCDHGB6, PCDHGB7, PCDHGC3, PCGEM1, PCGF1,
PCGF2, PCGF5, PCIF1, PCM1, PCMTD2, PCNA, PCNAP1, PCNP, PCNT, PCNX1, PCOLCE, PCOTH, PCP4, PCSK1N, PCSK5, PCSK6, PCSK7, PCTP, PCYT2, PDCD11, PDCD4, PDCL3, PDE11A, PDE3B, PDE4A,
PDE5A, PDE6B, PDE8A, PDE9A, PDF, PDGFA, PDGFB, PDGFC, PDGFD, PDGFRA, PDGFRL, PDIA6, PDK2, PDLIM1, PDLIM2, PDLIM7, PDRG1, PDS5A, PDS5B, PDSS2, PDXK, PDZD4, PDZD7, PDZD9, PEAK1,
PEAR1, PEDS1, PEDS1-UBE2V1, PEG10, PEG3, PELI1, PELI3, PELO, PEMT, PENK, PER2, PER3, PERP, PES1, PEX1, PEX10, PEX12, PEX26, PEX5, PFDN4, PFKFB4, PGAM1, PGAP3, PGBD2, PGCKA1,
PGLS, PGLYRP2, PGPEP1, PHACTR3, PHACTR4, PHAX, PHC1, PHETA2, PHF1, PHF10, PHF11, PHF12, PHF13, PHF19, PHF24, PHF7, PHKA1, PHKB, PHKG1, PHLDA1, PHLDA2, PHLDB1, PHLDB3, PHLPP1, PHOSPHO2,
PHOSPHO2-KLHL23, PHTF2, PHYHIP, PHYHIPL, PI4K2B, PIAS1, PIAS2, PIAS4, PICSAR, PIERCE1, PIEZO1, PIGC, PIGF, PIGH, PIGL, PIGN, PIGO, PIGP, PIGT, PIGU, PIGV, PIGW, PIGZ, PIH1D1, PIK3AP1,
PIK3CA, PIK3IP1, PIK3R1, PIK3R2, PILRA, PILRB, PIM1, PIM2, PIN1, PINK1, PINX1, PIP4K2B, PIP4P2, PIP5K1B, PIP5K1C, PIPOX, PIR, PISD, PITPNA, PITPNB, PITPNC1, PITPNM1, PITX3, PKD1L1-AS1, PKHD1,
PKIG, PKN1, PKN2, PKN3, PKNOX2, PKP2, PKP4, PLA2G3, PLA2G4D, PLA2G7, PLAAT4, PLAGL1, PLAGL2, PLAU, PLAUR, PLBD2, PLCB1, PLCB2, PLCB3, PLCD3, PLCL1, PLCL2, PLCXD1, PLCXD2, PLD2,
PLD5, PLEC, PLEKHA2, PLEKHA3, PLEKHA4, PLEKHA5, PLEKHA6, PLEKHA7, PLEKHA8P1, PLEKHB2, PLEKHF1, PLEKHG1, PLEKHG2, PLEKHG4, PLEKHH3, PLEKHJ1, PLEKHO2, PLGRKT, PLK1, PLK2, PLK3, PLK4, PLK5, PLOD2, PLOD3,
PLPP3, PLPP6, PLRG1, PLSCR3, PLXDC1, PLXNA2, PLXNB3, PLXNC1, PLXND1, PMEPA1, PMPCB, PMS2, PMS2P1, PMS2P4, PMVK, PNISR, PNKD, PNMT, PNOC, PNPLA3, PNPLA4, PNPLA6, PNPLA7, PNRC2, POC1B,
POC1B-GALNT4, PODNL1, POFUT1, POFUT3, POGLUT2, POLA1, POLDIP3, POLG2, POLI, POLM, POLQ, POLR1F, POLR1G, POLR2A, POLR2C, POLR2D, POLR2H, POLR2J, POLR2J2, POLR2J3, POLR2J4, POLR3A, POLR3B, POLR3E, POLR3G,
POLR3H, POM121L2, POMK, POMT1, POMT2, PON3, POP7, POPDC1, POPDC1-AS1, POPDC3, POTEF, POU2AF3, POU2F1, POU2F2, POU2F3, POU3F1, POU3F2, POU4F1, POU5F2, POU6F1, PPA2, PPARD, PPARG, PPARGC1B, PPDPF,
PPFIA1, PPFIA3, PPFIBP1, PPFIBP2, PPIA, PPIB, PPIF, PPIL1, PPIL4, PPIL6, PPL, PPM1D, PPM1F, PPM1G, PPM1H, PPM1J, PPM1N, PPME1, PPOX, PPP1CA, PPP1CB, PPP1R14C, PPP1R16B, PPP1R26, PPP1R37,
PPP1R3B, PPP1R3C, PPP1R3E, PPP1R7, PPP1R9A, PPP1R9B, PPP2CB, PPP2R2A, PPP2R5A, PPP2R5E, PPP3CC, PPP3R1, PPP3R2, PPP4R1, PPP4R2, PPP5C, PPP6C, PPP6R2, PPRC1, PPY, PPY2P, PRAC2, PRADC1, PRAME, PRCD

Gene list: CTCF_HepG2_hg19_2
